Organism: Homo sapiens
Source: KEA3, Cheng.PPI library
Content: binding partners compiled by Cheng and colleagues

Interacting proteins (20):
CASP8 DOK1 GBP3 H2BC21 ITGB1 KIF26B KIF5A MAP3K1 MAP3K7 MDM2 NCK1 NME7 PPARG PPP1CC PRKCE RAP2A RASA1 SLC9A1 TCF4 ZRANB1

Kinase: MAP4K4 (mitogen-activated protein kinase kinase kinase kinase 4)
